Organism: Homo sapiens
Source: ChEA3 tissue library, ovary
Content: genes co-expressed with the factor in samples of this tissue

Co-expressed genes (300):
NETO2, GNGT2, PRDM13, ELOVL2, HMGA1, RNF145, RPRML, CATSPERZ, C9orf40, PA2G4, CDK2, LIMA1, RFLNB, FAM241B, SLC25A3, MPRIP, ESX1, LAYN, UBE2J1, CORO1C, FEZ2, KHSRP, COCH, NMT1, CAVIN1,
OXTR, LY6K, ANKRD63, RPL23AP97, GABRA5, NKX2-1, WDR5, HSPB2, RHOBTB3, CTPS1, PXN, SNRPB, ACTN1, TMEM109, FHL2, RAB9B, UNG, TMEM185B, AMOTL2, LA16C-349E11.1, SLC52A2, HMGB3P13, CDC20, TUBA1C, MED22,
EMC8, BARHL2, SMIM13, MCIDAS, SAE1, BUB1, MRPS2, SSTR5, DCUN1D5, UHRF1, PKMYT1, UCHL1, FABP5P7, PWP1, RP11-215A19.2, PHF19, PLK1, RBM17, PRC1, SMARCD1, SSRP1, SMPD4, TPD52L2, NLRP10, NPW,
RPL36AP15, PTBP1, CKAP4, KIF2C, CCNB1, CHTF8, SOX1, TK1, ANKRD13A, CTC-455F18.3, LRRC59, RCC1, RPL41P2, TRIM58, BAIAP2L2, SRSF9, TNFRSF12A, AC108463.2, PSME3, DENR, NAE1, CAVIN3, HNRNPM, PSMD3, PPME1,
RAN, CS, RP11-34P1.2, TEAD4, NUDC, NEFH, TMEM177, SACK1G, PRR11, KCTD5, FDX1P1, PIP4P1, PSMA2P3, PTPN1, GS1-184P14.2, FAM168B, EEF1A1, RALY, NUP93, SEMA3D, NFKBIL1, AGPAT2, RPA1, CCN1, RUSC2,
MKRN2, PLEKHG4, AP000936.1, COX6A1P2, GPR176, NKX2-8, MAEA, RAP1GAP2, CDCA8, PRPS1, CDC37, PROSER2, TEX261, IGFBPL1, CATSPER1, KCTD10, TMEM203, YWHAH, TUBG1, SYNCRIP, SNF8, GAPDH, HMGN2P6, GJC1, CRY1,
YWHAB, SFTA3, CAMK2N2, RRP7A, KNSTRN, AURKA, GEMIN4, PRMT5, PRDM4, HNRNPF, JPT1, COTL1, OR2T8, PPIAP9, BRF2, OVCA2, TYMS, TNFSF9, BAG2, ENTR1, UTP18, UBE2C, ZNF602P, UBE2G1, MANEAL,
AC091654.7, DUXAP6, FOXM1, FUBP3, RHEBL1, SNAPC2, GPRIN1, EMC6, FOXD1, CDK4, NCAPG2, ZNF714, MRPL38, SERPINB7, HSPA9P1, ASXL1, MED19, SGTA, CHMP1A, TCP11, RP11-82H13.2, PSPC1P2, CCDC86, RFC5, DHFR,
MGAT2, RPL27, VN1R82P, IL18, GTF3C4, TUBB, C8orf58, KPNA2, ZWINT, RNPS1, CHRAC1, SPINDOC, FXR2, RRS1, TCF24, NLE1, BEX1, MRGBP, SHCBP1, MAP7D1, MAF1, SUPT4H1, PAFAH1B1, EXT1, NT5C3B,
GFER, RP11-641D5.1, VSTM1, RACGAP1, VAT1, KPNB1, PPIAP3, SMG8, NAP1L1, TNFRSF6B, EZH2, MRTO4, GINS3, GTSE1, SLC7A6, RPS2, CTD-2073O6.1, MYO1C, TUBB4B, CCNA2, NRGN, NT5C, EIF3J, PSG9, PLD6,
CTD-2054N24.1, RP4-800M22.1, GALC, SLX9, OTOP2, ABL1, SNAPC1, GTF2F1, BTF3, CENPH, H2AZ1, YDJC, NAP1L1P3, HCFC1R1, RPL7AP10, HOXD13, ADISSP, DBF4, TCOF1, TIMM22, TPX2, DCTD, CRTAP, ZYX, PRPF8,
CCT7, PRPF19, FZD9, UBE2S, RP11-345J13.1, MEN1, UBE2Z, CLIC4, MRPS9, ADARB1, PNP, RP11-761N21.2, PIGW, MYEOV, PPIF, FAM187A, DUXAP4, ANKRD20A10P, SNRPFP1, HNRNPAB, MARVELD1, DUSP3, RP11-408P14.1, NUDT21, CDC6

Transcription factor: NKX3-2 (NK3 homeobox 2)
